microRNA set: microtubule nucleator activity (GO:0140490)
Species: Rattus norvegicus
Database: miEAA, GO Annotations indirect mature

microRNAs (1):
- rno-miR-206-3p
